msx1
Homo sapiens, Harmonizome dataset GeneRIF Biological Term Annotations

msh homeobox 1. This gene encodes a member of the muscle segment homeobox gene family. The encoded protein functions as a transcriptional repressor during embryogenesis through interactions with components of the core transcription complex and other homeoproteins. It may also have roles in limb-pattern formation, craniofacial development, particularly odontogenesis, and tumor growth inhibition. Mutations in this gene, which was once known as homeobox 7, have been associated with nonsyndromic cleft lip with or without cleft palate 5, Witkop syndrome, Wolf-Hirschom syndrome, and autosomoal dominant hypodontia. [provided by RefSeq, Jul 2008] (NCBI Entrez Gene Database, 4487)

Set type: biological term
Association: gene-biological term associations from literature-supported statements describing functions of genes
Measurement: association by literature curation

Genes (16):
AXIN2 BCL2L1 BMP4 CGA EDARADD FOXE1 IRF6 MSX1 MSX2 PAX9 PIAS1 POU2F1 TGFB3 TP53 WNT10A YBX1
